Organism: Homo sapiens
Source: Enrichr library Rare Diseases GeneRIF ARCHS4 Predictions
Set type: genes associated with a disease
Resource: https://www.ncbi.nlm.nih.gov/gene/about-generif

Genes (200):
ADA2, COTL1, PLBD1, PTPN6, WIPF1, RNF149, NCF1C, TLN1, SLC15A3, EMILIN2, NBEAL2, GRN, FERMT3, NLRC5, FCGR3A, NINJ1, SIGLEC14, TLR1, NOD2, SELPLG, LRRC25, ARAP1, FMNL1, TLR4, IFNGR2,
CD300LB, TYK2, OSCAR, HCK, LILRA1, TGFB1, SPI1, MPEG1, HCLS1, HK3, MYO1G, CYBB, IL17RA, ITGAM, MYO9B, LITAF, PREX1, NCF1B, UNC93B1, CD4, TAP1, TNFRSF1B, RIN3, ARHGAP9, HRH2,
MAN2B1, TCIRG1, CSF2RB, SIGLEC5, LILRB1, ARHGAP25, ALOX5, SAMHD1, TLR2, ARHGAP45, SIRPB1, SLC43A2, PARVG, SH3BP1, PIK3CD, PRKCD, CORO1A, P2RY13, PLEKHO2, APBB1IP, RPS6KA1, CCR1, PTPRJ, ZDHHC18, CYTH1,
CD68, ADGRE5, NLRC4, LCP2, ITGAX, MAP3K3, SBNO2, ELF4, PILRA, CHST15, STAT6, ADGRE2, IL6R, TYROBP, ABTB1, NCF2, NFAM1, CD14, ACSL1, DOCK2, GNAI2, RHOG, VSIR, GBP2, CTSS,
IL10RA, PPM1M, STX11, LAPTM5, TMEM127, VASP, AQP9, BCL3, TNFAIP2, NCF1, SIRPA, LILRB3, SIRPB2, OGFR, SIGLEC9, GMIP, STK40, PIK3R5, RASSF2, SUN2, HLA-A, EVI2B, HLA-E, CHST11, CSF1R,
TLR8, ARHGEF1, LILRA6, PSAP, CD53, AKNA, FPR1, DENND3, TNIP1, TRIM25, FPR2, CYTH4, EFHD2, XPO6, AOAH, LCP1, CLEC7A, PTAFR, GPSM3, FGR, CLEC4E, LSP1, VAV1, CDC42SE1, PIK3AP1,
FCGR2C, PPP1R18, DOCK8, CCDC88B, TYMP, RELT, PLCB2, SMAP2, DPEP2, TBXAS1, APOBR, SECTM1, CSK, RAPGEF1, LGALS9, ATG16L2, DOK3, ADAM8, SIPA1, SHKBP1, C5AR1, ARHGAP27, RASSF5, ADCY7, NCF4,
MGAT1, STXBP2, MYO1F, GRK2, NCKAP1L, ARRB2, LYN, NPL, LILRB2, THEMIS2, EHBP1L1, HLA-B, ARHGAP30, GLT1D1, TREM1, UNC13D, AP5B1, ARHGAP4, PTPRE, NADK, WAS, TNFRSF14, CFP, MCL1, KLF13

Gene set: Tularemia
